Organism: Homo sapiens
Source: miEAA, Published Diseases mature

microRNAs (333):
hsa-let-7a-5p, hsa-let-7d-3p, hsa-let-7d-5p, hsa-let-7e-3p, hsa-let-7f-2-3p, hsa-let-7g-3p, hsa-let-7i-3p, hsa-miR-101-3p, hsa-miR-103a-3p, hsa-miR-105-3p, hsa-miR-106a-5p, hsa-miR-106b-5p, hsa-miR-107, hsa-miR-1180-3p, hsa-miR-1184, hsa-miR-1206, hsa-miR-1207-3p, hsa-miR-1207-5p, hsa-miR-1208, hsa-miR-122-5p, hsa-miR-1225-5p, hsa-miR-1226-3p, hsa-miR-1227-3p, hsa-miR-1228-5p, hsa-miR-1231,
hsa-miR-1236-3p, hsa-miR-124-5p, hsa-miR-1247-5p, hsa-miR-1249-3p, hsa-miR-1251-5p, hsa-miR-1252-5p, hsa-miR-1256, hsa-miR-125a-3p, hsa-miR-125a-5p, hsa-miR-125b-1-3p, hsa-miR-125b-5p, hsa-miR-126-3p, hsa-miR-126-5p, hsa-miR-1260a, hsa-miR-1261, hsa-miR-1262, hsa-miR-1269a, hsa-miR-127-3p, hsa-miR-1275, hsa-miR-128-3p, hsa-miR-1281, hsa-miR-1283, hsa-miR-1289, hsa-miR-129-1-3p, hsa-miR-1290,
hsa-miR-1291, hsa-miR-1299, hsa-miR-1301-3p, hsa-miR-1303, hsa-miR-1305, hsa-miR-130b-3p, hsa-miR-130b-5p, hsa-miR-132-5p, hsa-miR-1321, hsa-miR-1324, hsa-miR-133b, hsa-miR-135a-3p, hsa-miR-135a-5p, hsa-miR-135b-3p, hsa-miR-135b-5p, hsa-miR-138-1-3p, hsa-miR-138-2-3p, hsa-miR-138-5p, hsa-miR-139-3p, hsa-miR-141-5p, hsa-miR-142-3p, hsa-miR-144-3p, hsa-miR-144-5p, hsa-miR-145-5p, hsa-miR-1469,
hsa-miR-146b-3p, hsa-miR-148a-3p, hsa-miR-151a-3p, hsa-miR-1537-3p, hsa-miR-154-5p, hsa-miR-155-5p, hsa-miR-16-2-3p, hsa-miR-16-5p, hsa-miR-17-3p, hsa-miR-17-5p, hsa-miR-181a-2-3p, hsa-miR-181a-3p, hsa-miR-181a-5p, hsa-miR-181c-5p, hsa-miR-182-3p, hsa-miR-1827, hsa-miR-185-5p, hsa-miR-186-5p, hsa-miR-188-3p, hsa-miR-18a-3p, hsa-miR-18a-5p, hsa-miR-1908-5p, hsa-miR-1909-5p, hsa-miR-1911-3p, hsa-miR-1911-5p,
hsa-miR-1912-3p, hsa-miR-1914-3p, hsa-miR-192-5p, hsa-miR-193a-5p, hsa-miR-193b-3p, hsa-miR-193b-5p, hsa-miR-194-3p, hsa-miR-194-5p, hsa-miR-195-5p, hsa-miR-196a-3p, hsa-miR-197-3p, hsa-miR-199a-3p, hsa-miR-199a-5p, hsa-miR-199b-3p, hsa-miR-199b-5p, hsa-miR-19b-3p, hsa-miR-200b-3p, hsa-miR-202-3p, hsa-miR-202-5p, hsa-miR-204-5p, hsa-miR-206, hsa-miR-208b-3p, hsa-miR-20a-3p, hsa-miR-20a-5p, hsa-miR-20b-5p,
hsa-miR-214-5p, hsa-miR-215-5p, hsa-miR-216b-5p, hsa-miR-217-5p, hsa-miR-218-1-3p, hsa-miR-218-2-3p, hsa-miR-219a-1-3p, hsa-miR-219a-5p, hsa-miR-221-3p, hsa-miR-222-3p, hsa-miR-223-3p, hsa-miR-223-5p, hsa-miR-224-5p, hsa-miR-23a-3p, hsa-miR-23b-3p, hsa-miR-24-2-5p, hsa-miR-25-5p, hsa-miR-26a-1-3p, hsa-miR-26a-5p, hsa-miR-26b-3p, hsa-miR-26b-5p, hsa-miR-27a-5p, hsa-miR-27b-3p, hsa-miR-28-3p, hsa-miR-296-3p,
hsa-miR-297, hsa-miR-29a-3p, hsa-miR-29a-5p, hsa-miR-29b-1-5p, hsa-miR-29c-5p, hsa-miR-301a-3p, hsa-miR-301b-3p, hsa-miR-302a-3p, hsa-miR-302b-5p, hsa-miR-302c-3p, hsa-miR-302c-5p, hsa-miR-302d-3p, hsa-miR-302f, hsa-miR-30a-5p, hsa-miR-30b-5p, hsa-miR-30c-1-3p, hsa-miR-30c-2-3p, hsa-miR-30d-5p, hsa-miR-32-5p, hsa-miR-320c, hsa-miR-324-3p, hsa-miR-325, hsa-miR-328-3p, hsa-miR-330-3p, hsa-miR-330-5p,
hsa-miR-331-3p, hsa-miR-337-3p, hsa-miR-337-5p, hsa-miR-339-5p, hsa-miR-33a-5p, hsa-miR-33b-5p, hsa-miR-342-5p, hsa-miR-345-5p, hsa-miR-346, hsa-miR-34a-3p, hsa-miR-34a-5p, hsa-miR-34b-5p, hsa-miR-34c-3p, hsa-miR-362-5p, hsa-miR-363-3p, hsa-miR-365a-3p, hsa-miR-367-3p, hsa-miR-367-5p, hsa-miR-373-3p, hsa-miR-374a-3p, hsa-miR-374a-5p, hsa-miR-374b-5p, hsa-miR-378a-5p, hsa-miR-379-3p, hsa-miR-380-3p,
hsa-miR-380-5p, hsa-miR-384, hsa-miR-409-3p, hsa-miR-409-5p, hsa-miR-410-3p, hsa-miR-411-5p, hsa-miR-423-3p, hsa-miR-423-5p, hsa-miR-425-3p, hsa-miR-432-5p, hsa-miR-450b-3p, hsa-miR-452-3p, hsa-miR-454-3p, hsa-miR-455-3p, hsa-miR-455-5p, hsa-miR-483-3p, hsa-miR-484, hsa-miR-490-5p, hsa-miR-491-5p, hsa-miR-492, hsa-miR-495-3p, hsa-miR-496, hsa-miR-497-3p, hsa-miR-497-5p, hsa-miR-498-5p,
hsa-miR-499a-3p, hsa-miR-499a-5p, hsa-miR-503-5p, hsa-miR-508-5p, hsa-miR-509-5p, hsa-miR-515-5p, hsa-miR-516a-5p, hsa-miR-516b-5p, hsa-miR-518c-3p, hsa-miR-518c-5p, hsa-miR-518f-3p, hsa-miR-519c-5p, hsa-miR-519d-3p, hsa-miR-520d-3p, hsa-miR-521, hsa-miR-522-5p, hsa-miR-523-3p, hsa-miR-523-5p, hsa-miR-525-3p, hsa-miR-539-5p, hsa-miR-541-5p, hsa-miR-545-3p, hsa-miR-548a-3p, hsa-miR-548c-3p, hsa-miR-548d-3p,
hsa-miR-548f-3p, hsa-miR-548g-3p, hsa-miR-548i, hsa-miR-548m, hsa-miR-548o-3p, hsa-miR-548p, hsa-miR-551b-3p, hsa-miR-551b-5p, hsa-miR-552-3p, hsa-miR-554, hsa-miR-558, hsa-miR-561-3p, hsa-miR-564, hsa-miR-567, hsa-miR-570-3p, hsa-miR-571, hsa-miR-574-3p, hsa-miR-576-3p, hsa-miR-576-5p, hsa-miR-580-3p, hsa-miR-581, hsa-miR-582-3p, hsa-miR-588, hsa-miR-589-3p, hsa-miR-589-5p,
hsa-miR-590-5p, hsa-miR-592, hsa-miR-596, hsa-miR-597-5p, hsa-miR-598-3p, hsa-miR-604, hsa-miR-605-5p, hsa-miR-606, hsa-miR-616-3p, hsa-miR-616-5p, hsa-miR-619-3p, hsa-miR-621, hsa-miR-622, hsa-miR-624-3p, hsa-miR-624-5p, hsa-miR-625-5p, hsa-miR-629-3p, hsa-miR-631, hsa-miR-633, hsa-miR-635, hsa-miR-640, hsa-miR-641, hsa-miR-644a, hsa-miR-650, hsa-miR-654-3p,
hsa-miR-658, hsa-miR-659-3p, hsa-miR-660-5p, hsa-miR-663b, hsa-miR-664a-3p, hsa-miR-664a-5p, hsa-miR-668-3p, hsa-miR-675-5p, hsa-miR-7-2-3p, hsa-miR-708-5p, hsa-miR-744-3p, hsa-miR-744-5p, hsa-miR-765, hsa-miR-766-3p, hsa-miR-802, hsa-miR-877-3p, hsa-miR-877-5p, hsa-miR-885-3p, hsa-miR-885-5p, hsa-miR-887-3p, hsa-miR-888-3p, hsa-miR-891b, hsa-miR-892a, hsa-miR-9-3p, hsa-miR-922,
hsa-miR-92b-3p, hsa-miR-92b-5p, hsa-miR-93-3p, hsa-miR-93-5p, hsa-miR-934, hsa-miR-939-5p, hsa-miR-942-5p, hsa-miR-943

microRNA set: lung cancer deregulated
